Disease: Chronic systolic heart failure
Species: Homo sapiens
Database: DisGeNET, all sources
UMLS: C1135194
Class: Disease or Syndrome

Score below 0.1, mostly text-mined (13):
- ADRA2C (adrenoceptor alpha 2C)
- BNIP3L (BCL2 interacting protein 3 like)
- CYP11B2 (cytochrome P450 family 11 subfamily B member 2)
- ACE (angiotensin I converting enzyme)
- EDN1 (endothelin 1)
- EGFR (epidermal growth factor receptor)
- ERBB3 (erb-b2 receptor tyrosine kinase 3)
- NRG1 (neuregulin 1)
- TNF (tumor necrosis factor)
- GDF15 (growth differentiation factor 15)
- MIR122 (microRNA 122)
- MIR150 (microRNA 150)
- MIR183 (microRNA 183)
